Disease: Malan syndrome
Species: Drosophila melanogaster
Database: Alliance of Genome Resources disease annotations
Description: A bone development disease that is characterized by overgrowth, advanced bone age, macrocephaly, and dysmorphic facial features and that has material basis in heterozygous mutation in the NFIX gene on chromosome 19p13.13.
Identifier: DOID:0112102
Synonyms: Malan overgrowth syndrome; MALNS; SOTOS2; Sotos syndrome 2
Parent terms: is a autosomal dominant disease; is a bone development disease
Evidence codes: IEA electronic annotation

Associated genes (1):
- NfI (Nuclear factor I): implicated via orthology, IEA based on NFIX (Hsa), Nfix (Mmu)
